UNC93A
Homo sapiens, miEAA, miRTarBase mature

microRNAs (18):
hsa-miR-2115-5p, hsa-miR-302a-5p, hsa-miR-4503, hsa-miR-4690-5p, hsa-miR-548ac, hsa-miR-548ae-3p, hsa-miR-548ah-3p, hsa-miR-548aj-3p, hsa-miR-548am-3p, hsa-miR-548aq-3p, hsa-miR-548bb-3p, hsa-miR-548d-3p, hsa-miR-548h-3p, hsa-miR-548j-3p, hsa-miR-548x-3p, hsa-miR-548z, hsa-miR-6792-5p, hsa-miR-7856-5p
